Organism: Homo sapiens
Source: ChEA3 tissue library, urinary
Content: genes co-expressed with the factor in samples of this tissue

Co-expressed genes (300):
LLNLF-187D8.1, AICDA, PGBD4, PPIL6, LRRC37A, MIR9-1HG, ERCC4, LILRA5, CCR4, PCDHB1, SUZ12P1, RP11-680E19.1, EFCAB11, CDKL1, CNR2, ZNF345, CNDP1, ZNF765, PDE11A, SCIMP, ZNF19, GUSBP2, FRRS1L, TRIM72, PIGL,
GPR37L1, ZNF891, NIFKP4, FER1L5, DNAL1, SLC25A16, SBF2, ZNF383, PTGIR, AC156455.2, FBXO48, CARD14, C2orf92, ZNF674, ARIH1, CHFR, MS4A10, VENTX, RP1-34L19.1, RP11-52B19.10, ALG14, TLCD2, GDPGP1, RP11-586D19.1, AC025335.1,
ZBTB8B, GTF2IP7, BCLAF3, OPRD1, ZNF969P, CHST12, RP11-286N22.8, LRRD1, SLC25A45, TMEM191C, ZNF70, SSTR2, SIGLEC10, ZBTB25, CTD-2026D20.3, MTO1, TNFRSF13C, FAM153CP, FBXO27, ZNF273, SVOP, P2RX7, CCNDBP1, KCNMB1, C5AR2,
FAM74A4, SLC26A8, TEX13C, ZNF490, ZNF793, TBR1, RSPH10B, HINFP, ZNF774, CSF2RA, RPS6KA5, ZNF785, PAAF1, TMEM236, MPV17L, SMG1P7, SMIM31, RSU1P2, CD33, CHST6, DNAAF1, RP11-551L14.4, AC016712.1, ABC7-42418200C9.1, PXMP4,
A1BG, ZNF549, GSTT4, CA5B, HMGN2P46, PCBD2, SRARP, TPTE2P2, ZNF382, MMACHC, BCAS4, CLVS1, RP11-226E21.4, FAM221A, XPNPEP3, CROCCP3, ZNF605, ADGRD2, ZNF506, APOBEC3A, FUT2, DFFB, WDR31, CTD-2245F17.3, SFI1,
AC105339.1, FAM227A, SLC5A5, ZBTB8A, ZNF286B, TMEM266, RHD, GTF2IRD2, LGSN, CHST5, ZNF844, ZNF557, CTRC, LRRC74BNL, EIF3EP2, ZNF829, BRDT, CASP16P, MTND1P10, TRIM41, LRIG2, SCLY, GCM1, SCAND2P, HNRNPA1P54,
RAD51D, ATP6AP1L, FAM110D, ZNF470, VMAC, KRT42P, RAD9B, ATCAY, C1orf167, GABPB2, AACS, ZNF583, OR7D2, CFAP107, DAND5, VPS53, LCTL, CTD-2521M24.4, MAPKAPK5, ZNF766, SLC35A3, PMCHL1, ABCB9, IZUMO2, SLC71A3P,
NEK5, TAF8, MORN3, NICN1, PCDHA9, BMS1P1, ISLR2, MOCS3, ZNF347, ZNF26, SPN, RSPH10B2, USP8, INPP5B, CTD-3006G17.2, SLC68A1, RASGRP3, HAMP, ZNF556, CFAP157, MOGAT3, YIPF4, SAG, SPATA31C1, GFOD2,
NKAP, CRX, SLC25A34, TSLIG3C, CATSPERB, TCEANC, AP1M1, ST3GAL2, RP11-1016B18.1, RP11-506B6.7, SV2C, AGBL2, DRC8, METTL6, CIBAR1P2, NYAP2, PCSK7, CFAP97D1, ZNF599, ASB18, CYP4F30P, NLRP12, RP11-270M14.1, FCAR, CA5A,
TCF23, RP11-483G21.3, PRR27, LRCH3, ARL11, CA6, HMGB1P8, DZANK1, AP4S1, CCDC200, DNAAF6, AC111200.2, OAZ3, HOATZ, DRAXIN, GPR82, MTND4P30, HERC2P4, AGO3, BEND2, CEACAM8, SLC19A4P, KLHL33, C2orf81, ZC3H6,
SLC36A3, KCNA7, HEMK1, YWHAQP5, RP5-961K14.2, CTD-3105H18.14, GRM6, NANOGP1, RP11-77H9.1, MTND2P12, AL354828.1, PTGES3L, BNIP3P28, USHBP1, TCEANC2, UBOX5, CCDC38, MRLN, RP11-849H4.2, ZNF726, CEP41, TTYH1, RP11-15G8.1, ZNF713, AL360294.1,
AP006285.1, AP006285.2, RP11-44F14.1, SPIRE2, RP1-283E3.4, FCF1, NANOG, GFI1B, ARHGAP42P4, AMD1P4, DNAJC5B, RP11-58E21.1, RP11-364B6.2, VDAC1P8, IDO2, TBC1D27P, SMIM8, RP11-229P13.2, ZNF665, ZNF843, SH2D3A, ZNF431, MYH7B, PRAM1, RBM22P2

Transcription factor: ZNF578 (zinc finger protein 578)
